# Myb complex

Organism: Xenopus tropicalis
Source: Gene Ontology annotations
Aspect: cellular component
Evidence codes: IBA biological aspect of ancestor

A multisubunit complex consisting of Myb and other proteins that regulates site specific DNA replication, gene amplification and transcriptional repression.

Genes annotated directly (1):
- lin37 (lin-37 DREAM MuvB core complex component): part of, IBA

Identifier: GO:0031523
Synonyms: Myeloblastosis proto-oncogene protein complex
Parent terms: is a nuclear protein-containing complex
